# negative regulation of branching involved in ureteric bud morphogenesis

Organism: Sus scrofa
Source: Gene Ontology annotations
Aspect: biological process
Evidence codes: ISS sequence or structural similarity

Any process that decreases the rate, frequency or extent of branching involved in ureteric bud morphogenesis, the process in which the branching structure of the ureteric bud is generated and organized. The ureteric bud is an epithelial tube that grows out from the metanephric duct. The bud elongates and branches to give rise to the ureter and kidney collecting tubules.

Genes annotated directly (1):
- TACSTD2 (tumor associated calcium signal transducer 2): involved in, ISS

Identifier: GO:0090191
Parent terms: is a negative regulation of multicellular organismal process; is a regulation of branching involved in ureteric bud morphogenesis; is a negative regulation of morphogenesis of an epithelium
Regulates: negatively regulates branching involved in ureteric bud morphogenesis
